# ZKSCAN8 (zinc finger with KRAB and SCAN domains 8) (part 2 of 2)

Organism: Homo sapiens
Source: TFLink, small- and large-scale evidence

Targets, continued:
NAA20, NAA25, NAA35, NAA38, NAA50, NAA80, NAAA, NAB1, NABP2, NACA, NACC1, NADK2, NAE1, NAF1, NAGA, NAGLU, NANOS2, NANOS3, NANP, NAP1L4, NAPA, NAPB, NAPG, NARS1, NARS2,
NAT10, NAT8, NAT9, NATD1, NAXE, NBAS, NBEAL1, NBEAL2, NBN, NBPF11, NBPF9, NBR1, NCAPD2, NCAPD3, NCBP2, NCBP2AS2, NCBP3, NCDN, NCKAP1, NCKAP5L, NCLN, NCOA3, NCOA4, NCOA5, NCOA7,
NCOR1, NCOR2, NCR3LG1, NDC80, NDE1, NDEL1, NDFIP1, NDOR1, NDRG1, NDRG2, NDRG4, NDST2, NDUFA12, NDUFA13, NDUFA7, NDUFAB1, NDUFAF1, NDUFAF3, NDUFAF4, NDUFAF5, NDUFAF7, NDUFB1, NDUFB10, NDUFB3, NDUFB7,
NDUFC1, NDUFC2, NDUFC2-KCTD14, NDUFS1, NDUFS2, NDUFS3, NDUFS4, NDUFS7, NDUFS8, NDUFV1, NDUFV2, NDUFV3, NECAB2, NECAB3, NECAP1, NECAP2, NECTIN1, NECTIN2, NEDD1, NEDD4, NEDD4L, NEDD8, NEDD8-MDP1, NEIL1, NEIL3,
NEK2, NEK4, NEK5, NEK6, NEK7, NEK8, NELFCD, NEMF, NES, NET1, NEU1, NEU4, NEURL2, NEURL3, NFAT5, NFATC3, NFE2, NFE2L2, NFIA, NFKB2, NFKBIA, NFKBIL1, NFKBIZ, NFRKB, NFS1,
NFX1, NFXL1, NFYA, NGLY1, NGRN, NHERF1, NHERF2, NHLRC1, NHSL1, NHSL3, NIBAN2, NIBAN3, NICN1, NID1, NIF3L1, NINJ1, NIP7, NIPAL2, NIPBL, NIPSNAP2, NIPSNAP3A, NKAIN1, NKAP, NKAPD1, NKIRAS2,
NKPD1, NKX2-1, NLGN2, NLN, NLRC4, NLRX1, NMBR, NME1, NME2, NME7, NMNAT1, NMT1, NNT, NOA1, NOC3L, NOC4L, NOCT, NOD1, NOL10, NOL11, NOL12, NOL3, NOL6, NOL7, NOL8,
NOL9, NOLC1, NOM1, NOMO1, NOMO2, NOMO3, NOP10, NOP14, NOP53, NOP56, NOSIP, NOXA1, NOXO1, NPDC1, NPEPL1, NPHP1, NPHP3, NPIPB2, NPLOC4, NPM1, NPM3, NPPB, NPRL3, NPTN, NPW,
NQO2, NR1D1, NR1H2, NR1H3, NR1H4, NR1I3, NR2C2, NR2F6, NR4A1, NR6A1, NRBP1, NRIP1, NRP1, NRSN2, NRTN, NSA2, NSFL1C, NSG2, NSL1, NSMCE2, NSMF, NSUN4, NSUN5, NSUN6, NT5C,
NT5C2, NT5C3A, NT5M, NTAN1, NTMT1, NTPCR, NUAK2, NUB1, NUBP1, NUBPL, NUCB2, NUCKS1, NUCLEOLIN, NUDC, NUDT1, NUDT16, NUDT17, NUDT18, NUDT19, NUDT22, NUDT3, NUDT4, NUDT4B, NUDT5, NUDT7,
NUDT9, NUF2, NUFIP2, NUMA1, NUMB, NUP107, NUP133, NUP153, NUP188, NUP214, NUP35, NUP43, NUP54, NUP58, NUP62, NUP93, NUP98, NUPR1, NUS1, NUSAP1, NUTF2, NUTM1, NXF1, NXN, NXT2,
OARD1, OAS3, OAZ3, OBI1, OBSL1, OCEL1, OCLN, ODAD4, ODC1, OGDH, OGDHL, OGFOD1, OGFOD2, OGT, OIP5, OLA1, OMA1, OPA1, OPLAH, OPN3, ORAI1, ORAI3, ORC1, ORC3, ORM1,
ORMDL3, OS9, OSBP2, OSBPL10, OSBPL3, OSBPL7, OSBPL8, OSGEPL1, OSGIN1, OSTC, OTOP2, OTUB1, OTUD6B, OTUD7B, OTULIN, OVCA2, OVGP1, OXA1L, OXLD1, OXNAD1, OXR1, OXSM, P2RX6, P2RX7, P2RY2,
P3H3, P4HB, PA2G4, PAAT, PABPC1, PABPN1, PACSIN2, PAFAH1B2, PAFAH1B3, PAFAH2, PAH, PAICS, PAIP1, PAIP2, PAK1IP1, PALB2, PALM, PALM2AKAP2, PALMD, PAM, PAM16, PANK1, PANK2, PANX1, PAOX,
PAPSS1, PAQR4, PARG, PARK7, PARL, PARN, PARP1, PARP10, PARP14, PARP16, PARP2, PARP3, PATZ1, PAXBP1, PBK, PBRM1, PBX3, PBXIP1, PC, PCBP1, PCBP2, PCCA, PCCB, PCDH9, PCF11,
PCGF2, PCGF5, PCID2, PCIF1, PCK1, PCLAF, PCNA, PCNP, PCNT, PCNX4, PCSK1, PCSK1N, PCSK4, PCYOX1, PDCD10, PDCD2, PDCD2L, PDCD5, PDCD6IP, PDE11A, PDE12, PDE2A, PDE4A, PDE4C, PDE5A,
PDE6D, PDE8A, PDE9A, PDF, PDGFB, PDGFRB, PDHA1, PDHB, PDHX, PDIA3, PDIA4, PDIA5, PDIA6, PDK1, PDK4, PDLIM1, PDLIM2, PDLIM5, PDPR, PDRG1, PDS5A, PDSS1, PDSS2, PDZD7, PDZD9,
PEAK1, PEBP1, PECR, PEDS1, PEDS1-UBE2V1, PEG10, PELI1, PELP1, PEPD, PER1, PER2, PES1, PET117, PEX11A, PEX11B, PEX14, PEX19, PEX3, PEX39, PEX6, PFDN4, PFDN5, PFKFB3, PFKFB4, PFKL,
PFKM, PFN1, PFN2, PGAM1, PGAM5, PGAP1, PGAP2, PGBD2, PGBD4, PGBD5, PGC, PGGT1B, PGP, PGRMC2, PGS1, PHACTR4, PHAF1, PHAX, PHB1, PHC2, PHF1, PHF10, PHF14, PHF23, PHF5A,
PHF7, PHF8, PHGDH, PHKB, PHKG2, PHOSPHO2, PHRF1, PHTF1, PHYH, PHYHIPL, PHYKPL, PIAS4, PICALM, PIERCE1, PIGB, PIGBOS1, PIGF, PIGG, PIGL, PIGM, PIGP, PIGT, PIGW, PIH1D1, PIH1D2,
PIK3CA, PIK3IP1, PIK3R1, PIK3R3, PIKFYVE, PIM2, PIM3, PINK1, PINX1, PIP4K2B, PIP4K2C, PIP5K1B, PIP5KL1, PIPOX, PITPNC1, PITPNM1, PITPNM3, PIWIL2, PJA2, PKD1L2, PKD2, PKIG, PKLR, PKM, PKMYT1,
PKN1, PKN2, PKN3, PKP3, PKP4, PLA2G12A, PLAA, PLAUR, PLBD2, PLCB1, PLCD1, PLCG1, PLCXD1, PLD1, PLEC, PLEKHA1, PLEKHA4, PLEKHA7, PLEKHB1, PLEKHB2, PLEKHF2, PLEKHG4, PLEKHG5, PLEKHH1, PLEKHJ1,
PLEKHM1, PLEKHM3, PLGRKT, PLIN2, PLIN4, PLIN5, PLK1, PLK3, PLOD2, PLOD3, PLPP6, PLPPR1, PLS1, PLSCR1, PLSCR3, PLSCR4, PLSCR5, PLXDC1, PLXNB1, PLXND1, PMF1, PMM2, PMPCB, PMS2, PNKD,
PNPLA3, PNPLA6, PNPLA7, PNPLA8, PNPO, PNPT1, PNRC1, PNRC2, PODXL2, POFUT3, POGLUT1, POLA2, POLD1, POLD3, POLD4, POLDIP3, POLE, POLG, POLI, POLM, POLN, POLQ, POLR1C, POLR1E, POLR1F,
POLR1H, POLR2B, POLR2C, POLR2E, POLR2I, POLR2J, POLR2M, POLR3A, POLR3B, POLR3C, POLR3D, POLR3E, POLR3GL, POM121, POM121L2, POMT1, PON2, POR, POT1, POTEF, POU2AF1, POU2AF3, POU2F2, PPA2, PPARD,
PPARGC1A, PPAT, PPCDC, PPFIA3, PPFIBP1, PPFIBP2, PPHLN1, PPIA, PPIB, PPIL3, PPIL6, PPIP5K2, PPL, PPM1A, PPM1B, PPM1D, PPM1E, PPM1H, PPM1J, PPM1N, PPOX, PPP1CC, PPP1R11, PPP1R12A, PPP1R12C,
PPP1R14B, PPP1R15A, PPP1R15B, PPP1R2, PPP1R21, PPP1R35, PPP1R3C, PPP1R3E, PPP1R9B, PPP2CB, PPP2R2A, PPP2R5B, PPP2R5C, PPP3CA, PPP4R2, PPP4R3A, PPP4R3B, PPP5D1P, PPP6R1, PPP6R2, PPP6R3, PPRC1, PRAG1, PRC1, PRDM10,
PRDX1, PRDX3, PRDX5, PRDX6, PREPL, PREX1, PRICKLE3, PRICKLE4, PRIMPOL, PRKAA1, PRKAA2, PRKAB2, PRKACA, PRKAG1, PRKAR1A, PRKCE, PRKCH, PRKDC, PRLHR, PRLR, PRMT1, PRMT2IP, PRMT5, PRMT6, PRMT7,
PRNP, PROCA1, PROCR, PROSER2, PROSER3, PROX1, PROZ, PRPF18, PRPF38A, PRPF4, PRPF40A, PRPF40B, PRPF6, PRPSAP1, PRR13, PRR7, PRRC2A, PRRC2B, PRRG2, PRRT1B, PRRT2, PRSS23, PRSS36, PRSS57, PRTG,
PSAT1, PSCA, PSD4, PSEN1, PSEN2, PSMA1, PSMA4, PSMA6, PSMA7, PSMB1, PSMB3, PSMB4, PSMB6, PSMB7, PSMC2, PSMC3IP, PSMC4, PSMC5, PSMC6, PSMD1, PSMD12, PSMD2, PSMD3, PSMD4, PSMD5,
PSMD6, PSMD7, PSMD9, PSME2, PSME3, PSME4, PSMF1, PSMG2, PSMG3, PSMG4, PSORS1C1, PSPH, PSTK, PTBP1, PTBP3, PTCD1, PTCH1, PTDSS2, PTEN, PTGDR2, PTGES2, PTGES3, PTGFRN, PTGR1, PTK2B,
PTK7, PTOV1, PTP4A1, PTP4A2, PTPA, PTPMT1, PTPN12, PTPN18, PTPN2, PTPRA, PTPRH, PTPRK, PTPRM, PTPRN, PTPRS, PTRH2, PUM1, PUM2, PUM3, PURA, PUS1, PUS10, PUSL1, PWP1, PWWP2A,
PWWP2B, PWWP3A, PXMP2, PYCR1, PYCR3, PYGB, PYGL, PYROXD2, QDPR, QKI, QPRT, QSOX1, QTRT1, QTRT2, R3HCC1, R3HCC1L, R3HDM2, RAB10, RAB11A, RAB11FIP3, RAB11FIP4, RAB11FIP5, RAB14, RAB17, RAB21,
RAB26, RAB27A, RAB2A, RAB31, RAB37, RAB3IL1, RAB42, RAB43, RAB5C, RAB5IF, RABGAP1L, RABGEF1, RABGGTA, RABGGTB, RABL2A, RABL2B, RAC2, RACGAP1, RACK1, RAD51, RAD51C, RAD52, RAD54L, RAD9A, RAD9B,
RAF1, RAG1, RALBP1, RALGAPA1, RALGAPB, RALGDS, RAMP1, RANBP1, RANBP2, RANBP3, RANGAP1, RANGRF, RAP1B, RAP1GAP, RAP2A, RAP2B, RAPGEF5, RARA, RARS1, RARS2, RASAL2, RASD1, RASGRF1, RASGRP1, RASSF4,
RASSF7, RAVER1, RAX2, RB1CC1, RBBP4, RBBP6, RBBP8, RBFA, RBFOX2, RBL1, RBL2, RBM12, RBM14, RBM15, RBM15B, RBM17, RBM18, RBM23, RBM25, RBM27, RBM28, RBM39, RBM4, RBM45, RBM4B,
RBM6, RBM7, RBMS1, RBMXL1, RBP4, RBPJ, RBSN, RCAN1, RCAN3, RCC1L, RCL1, RCN1, RCN2, RDH14, RECQL5, REEP5, REEP6, RELB, RELN, REN, REPS1, RERE, RERG, RESF1, RESP18,
RETREG2, RETSAT, REV1, REV3L, REX1BD, REXO1, REXO2, REXO4, REXO5, RFC1, RFC2, RFC4, RFFL, RFK, RFX2, RGL3, RGMB, RGN, RGPD8, RGS10, RGS14, RGS20, RGS3, RGS5, RGS6,
RGS9, RHBG, RHOA, RHOB, RHOF, RHOG, RHOQ, RHOT1, RHOT2, RHPN2, RIC8A, RICTOR, RIF1, RIGI, RILP, RIMOC1, RIN1, RIN3, RING1, RINT1, RIOK1, RIOK2, RIOX1, RIPK1, RIPOR1,
RITA1, RLIG1, RMDN2, RMDN3, RMI2, RMND1, RMND5A, RNASE11, RNASEH2B, RNASET2, RND2, RND3, RNF103, RNF11, RNF111, RNF114, RNF115, RNF121, RNF123, RNF13, RNF130, RNF138, RNF141, RNF146, RNF149,
RNF166, RNF167, RNF181, RNF185, RNF19A, RNF2, RNF207, RNF213, RNF216, RNF220, RNF31, RNF43, RNF5, RNF6, RNF7, RNF8, RNFT2, RNPC3, RNPS1, RO60, ROBO1, ROBO3, ROBO4, ROGDI, ROMO1,
RP9, RPEL1, RPF2, RPGR, RPH3AL, RPL10, RPL10A, RPL13, RPL14, RPL17, RPL17-C18orf32, RPL18, RPL18A, RPL22L1, RPL23, RPL26, RPL26L1, RPL27, RPL27A, RPL28, RPL29, RPL3, RPL31, RPL34, RPL35,
RPL36, RPL37, RPL38, RPL39, RPL41, RPL5, RPL7A, RPL8, RPL9, RPLP0, RPN2, RPP14, RPP30, RPP40, RPRD1B, RPRD2, RPRM, RPS10, RPS10-NUDT3, RPS13, RPS15, RPS15A, RPS17, RPS19, RPS2,
RPS20, RPS24, RPS25, RPS26, RPS28, RPS29, RPS3, RPS3A, RPS4Y1, RPS6, RPS6KB2, RPS7, RPS8, RPS9, RPSA, RPTOR, RPUSD3, RRAS, RRBP1, RREB1, RRM1, RRM2, RRM2B, RRP1, RRP12,
RRP15, RRP1B, RRP36, RRP7A, RRP8, RRP9, RSAD1, RSBN1, RSL1D1, RSL24D1, RSPH3, RSRC2, RSRP1, RSU1, RTBDN, RTF2, RTKN, RTL10, RTN4, RTRAF, RTTN, RUFY2, RUNDC3A, RUNX1, RUNX1T1,
RUSC2, RUSF1, RUVBL1, RWDD1, RXRB, S100A11, S100A14, S100A2, S100A4, S100P, S100PBP, S1PR4, SAAL1, SAC3D1, SACK1D, SACM1L, SAFB, SAFB2, SALL1, SAMD11, SAMD4A, SAMD4B, SAMD9L, SAMM50, SAMTOR,
SANBR, SAP18, SAP30, SAP30BP, SAR1A, SAR1B, SARAF, SARDH, SARS2, SAT1, SATB2, SAV1, SBNO1, SBNO2, SCAF1, SCAF8, SCAI, SCAMP1, SCAMP3, SCAMP5, SCAND1, SCAND3, SCARB1, SCARB2, SCD,
SCFD1, SCG3, SCG5, SCGB2A2, SCGB2B2, SCGN, SCLY, SCN2A, SCN3A, SCN4B, SCN9A, SCNM1, SCNN1A, SCNN1D, SCNN1G, SCO2, SCOC, SCP2, SCRIB, SCRT1, SCUBE1, SDAD1, SDC1, SDC2, SDC4,
SDCBP, SDCCAG8, SDE2, SDHA, SDHAF3, SDHC, SDK1, SDK2, SEC11A, SEC11C, SEC13, SEC14L1, SEC16A, SEC22B, SEC22C, SEC23A, SEC23IP, SEC24C, SEC31A, SEC61A1, SEC61B, SEC63, SECISBP2, SECISBP2L, SEL1L3,
SELENOH, SELENOM, SELENOP, SELENOW, SEMA3B, SEMA4C, SEMA6A, SENP1, SENP6, SEPSECS, SEPTIN1, SEPTIN10, SEPTIN12, SEPTIN2, SEPTIN7, SEPTIN8, SEPTIN9, SERAC1, SERBP1, SERF2, SERGEF, SERINC4, SERINC5, SERP1, SERPINA1,
SERPINA10, SERPINA11, SERPINA12, SERPINA3, SERPINA6, SERPINA7, SERPINB1, SERPINB8, SERPINF1, SERPINI1, SERTAD2, SERTAD3, SESN1, SESN2, SET, SETBP1, SETD1A, SETD1B, SETD5, SETDB1, SEZ6, SEZ6L2, SF3A2, SF3A3, SF3B1,
SF3B5, SF3B6, SFI1, SFN, SFPQ, SFR1, SFRP4, SFSWAP, SFT2D1, SFT2D2, SFT2D3, SFXN1, SFXN3, SFXN4, SFXN5, SGCE, SGF29, SGK1, SGMS1, SGO2, SGSH, SGSM2, SGTA, SH2B1, SH2B3,
SH2D2A, SH2D3C, SH2D6, SH3BGRL3, SH3BP1, SH3BP2, SH3BP4, SH3BP5L, SH3D19, SH3GL1, SH3PXD2A, SH3RF2, SH3TC1, SH3YL1, SHANK2, SHARPIN, SHC2, SHF, SHFL, SHH, SHLD1, SHLD2, SHLD3, SHMT2, SHPRH,
SIAH2, SIDT2, SIK2, SIKE1, SIL1, SIRAL2, SIRPA, SIRT1, SIRT4, SIRT5, SIRT6, SIX4, SIX5, SKAP2, SKIC3, SKIC8, SKP1, SLAIN2, SLC11A2, SLC12A1, SLC12A7, SLC13A3, SLC13A5, SLC14A1, SLC15A4,
SLC16A13, SLC16A3, SLC16A5, SLC16A6, SLC17A2, SLC17A6, SLC17A9, SLC18B1, SLC1A4, SLC1A5, SLC22A10, SLC22A11, SLC22A23, SLC22A31, SLC22A4, SLC22A9, SLC24A1, SLC25A1, SLC25A10, SLC25A11, SLC25A12, SLC25A13, SLC25A16, SLC25A20, SLC25A23,
SLC25A25, SLC25A3, SLC25A32, SLC25A36, SLC25A37, SLC25A42, SLC25A45, SLC25A5, SLC25A51, SLC26A1, SLC26A11, SLC27A2, SLC27A3, SLC27A4, SLC27A5, SLC28A1, SLC29A3, SLC2A11, SLC2A4RG, SLC30A1, SLC30A6, SLC31A1, SLC31A2, SLC35A3, SLC35B1,
SLC35B3, SLC35C1, SLC35D1, SLC35F2, SLC35F5, SLC35F6, SLC36A1, SLC38A1, SLC38A11, SLC38A12, SLC38A2, SLC38A6, SLC38A9, SLC39A1, SLC39A11, SLC39A13, SLC39A14, SLC39A3, SLC39A6, SLC39A9, SLC41A3, SLC43A1, SLC44A1, SLC45A4, SLC46A1,
SLC49A4, SLC4A1AP, SLC4A2, SLC51B, SLC5A6, SLC60A1, SLC66A1, SLC66A3, SLC67A1, SLC67A2, SLC6A12, SLC6A6, SLC71A1, SLC75A1, SLC7A11, SLC7A6, SLC7A6OS, SLC7A7, SLC7A9, SLC8B1, SLC9A1, SLC9A5, SLC9A6, SLC9B1, SLCO2B1,
SLF1, SLF2, SLK, SLMAP, SLTM, SLX4IP, SLX9, SMAD3, SMAD5, SMAD6, SMAD7, SMAP1, SMARCAL1, SMARCC2, SMARCD1, SMARCD2, SMC3, SMC4, SMC5, SMC6, SMG1, SMG5, SMG6, SMG7, SMG8,
SMIM12, SMIM13, SMIM14, SMIM15, SMIM20, SMIM30, SMIM8, SMLR1, SMOC1, SMOX, SMPD2, SMPD3, SMPD4, SMPDL3A, SMTN, SMU1, SMURF1, SMURF2, SMYD2, SMYD5, SNAP23, SNAP47, SNAPC1, SNAPC3, SNAPC4,
SND1, SNRNP27, SNRNP70, SNRPA, SNRPA1, SNRPB, SNRPB2, SNRPD1, SNRPD3, SNRPE, SNRPG, SNTG1, SNX1, SNX10, SNX13, SNX17, SNX18, SNX22, SNX24, SNX25, SNX27, SNX29, SNX3, SNX31, SNX4,
SNX5, SNX8, SOCS2, SOCS3, SOCS4, SOCS6, SOCS7, SOD2, SON, SORBS3, SORD, SORL1, SORT1, SOS2, SOWAHC, SOX7, SP110, SP2, SP7, SPAG1, SPAG4, SPAG7, SPAG8, SPART, SPAST,
SPATA12, SPATA17, SPATA20, SPATA33, SPATA7, SPATS2, SPATS2L, SPC24, SPCS1, SPCS2, SPEF1, SPEG, SPEN, SPG7, SPHK1, SPHK2, SPIDR, SPIRE2, SPNS1, SPOCD1, SPOCK2, SPON2, SPOP, SPOUT1, SPPL2A,
SPRED1, SPRED2, SPRING, SPRY1, SPRY4, SPRYD3, SPRYD4, SPRYD7, SPTAN1, SPTBN1, SPTLC1, SPTLC2, SQLE, SQSTM1, SRARP, SRC, SREBF1, SRFBP1, SRGAP1, SRGAP3, SRP19, SRP68, SRP9, SRPK1, SRRD,
SRRM1, SRRM3, SRRT, SRSF1, SRSF10, SRSF11, SRSF2, SRSF3, SRSF4, SRSF5, SRSF8, SRSF9, SS18L1, SSBP1, SSBP4, SSNA1, SSR1, SSR4, SSRP1, SSTR5, SSU72, ST3GAL1, ST3GAL2, ST3GAL5, ST3GAL6,
ST6GAL1, ST6GALNAC2, ST6GALNAC6, ST7, ST7L, STAG1, STAG2, STAM2, STAMBP, STAP2, STARD3, STARD4, STAT1, STAT3, STAT4, STAT5B, STAT6, STAU1, STAU2, STC2, STEAP1, STEAP2, STEEP1, STIM1, STIM2,
STK10, STK16, STK17A, STK17B, STK25, STK35, STK38, STK4, STKLD1, STMN3, STN1, STOML1, STOML2, STON2, STOX1, STRIP1, STRN, STT3B, STUM, STX10, STX12, STX16, STX16-NPEPL1, STX17, STX18,
STX1B, STX3, STX8, STXBP1, STXBP4, STYK1, SUB1, SUDS3, SUFU, SULF2, SULT1A1, SULT1A2, SUMF1, SUMO2, SUN2, SUPT20H, SUPT3H, SUPT4H1, SUPT5H, SUPT7L, SURF4, SUSD2, SUZ12, SVIL, SVOP,
SWI5, SWT1, SYBU, SYCE3, SYDE2, SYF2, SYMPK, SYN1, SYN3, SYNCRIP, SYNGR1, SYNGR2, SYNJ1, SYNJ2, SYNM, SYNRG, SYP, SYS1, SYT8, SZRD1, TAB3, TACC1, TACC3, TACO1, TADA1,
TADA3, TAF11, TAF13, TAF1B, TAF1C, TAF1D, TAF2, TAF4, TAF8, TAF9B, TAFA2, TAMM41, TANC1, TANGO2, TANK, TAOK1, TAOK3, TARDBP, TARS1, TARS2, TAS1R1, TASOR2, TATDN2, TATDN3, TAX1BP1,
TBC1D13, TBC1D14, TBC1D15, TBC1D16, TBC1D17, TBC1D19, TBC1D2, TBC1D20, TBC1D22A, TBC1D22B, TBC1D2B, TBC1D31, TBC1D32, TBC1D8, TBCB, TBCC, TBCCD1, TBCD, TBCEL, TBL1X, TBL1XR1, TBL3, TBP, TBPL1, TBX15,
TBX3, TBX6, TCAF1, TCEA1, TCEA2, TCEANC2, TCERG1, TCF12, TCF19, TCF25, TCF3, TCF7, TCF7L2, TCFL5, TCIM, TCIRG1, TCP1, TCTA, TCTN1, TCTN3, TDG, TDP1, TDP2, TDRD3, TDRD7,
TDRKH, TEAD1, TEAD4, TECPR1, TECPR2, TEDC1, TEFM, TELO2, TENT4A, TENT5A, TESK1, TESK2, TET1, TEX14, TEX2, TEX264, TEX9, TF, TFDP1, TFDP2, TFEB, TFG, TFIP11, TFPI, TFR2,
TFRC, TGFB1, TGFBI, TGFBR2, TGIF1, TGIF2, TGM2, TGOLN2, THADA, THAP11, THAP12, THAP2, THAP4, THAP9, THBS1, THOC1, THOC5, THTPA, THUMPD2, THYN1, TIA1, TICAM1, TICAM2, TIFA, TIGD2,
TIMM10, TIMM23, TIMM23B, TIMM29, TIMM44, TIMM50, TIMMDC1, TIMP1, TIPARP, TIPIN, TIPRL, TIRAP, TJAP1, TJP2, TJP3, TK1, TK2, TKFC, TLCD1, TLCD3B, TLE1, TLE2, TLE3, TLE5, TLE6,
TLK2, TLL2, TLN1, TM4SF1, TM4SF5, TM7SF2, TM7SF3, TM9SF2, TMA16, TMBIM1, TMBIM4, TMBIM6, TMC4, TMC6, TMC7, TMCC1, TMCC3, TMCO1, TMCO4, TMCO6, TMED1, TMED10, TMED2, TMED4, TMED6,
TMED7, TMEM101, TMEM102, TMEM106A, TMEM106C, TMEM120A, TMEM120B, TMEM121, TMEM123, TMEM126A, TMEM127, TMEM129, TMEM131, TMEM132A, TMEM134, TMEM135, TMEM138, TMEM141, TMEM144, TMEM147, TMEM14A, TMEM14B, TMEM167B, TMEM168, TMEM169,
TMEM170A, TMEM179, TMEM179B, TMEM181, TMEM182, TMEM183A, TMEM184A, TMEM186, TMEM191C, TMEM198, TMEM203, TMEM208, TMEM209, TMEM212, TMEM217, TMEM219, TMEM222, TMEM242, TMEM245, TMEM248, TMEM250, TMEM256, TMEM256-PLSCR3, TMEM259, TMEM263,
TMEM267, TMEM33, TMEM35B, TMEM37, TMEM39A, TMEM41A, TMEM41B, TMEM44, TMEM50A, TMEM51, TMEM59, TMEM62, TMEM63A, TMEM63B, TMEM64, TMEM65, TMEM69, TMEM74B, TMEM79, TMEM91, TMEM94, TMEM97, TMEM98, TMEM9B, TMPPE,
TMPRSS3, TMPRSS6, TMPRSS9, TMSB10, TMTC2, TMTC3, TMTC4, TNFAIP1, TNFAIP3, TNFAIP8, TNFRSF10C, TNFRSF10D, TNFRSF12A, TNFRSF19, TNFRSF21, TNFSF12, TNFSF4, TNIP2, TNKS2, TNPO1, TNPO2, TNRC6A, TNRC6B, TNRC6C, TNS1,
TNS2, TNS3, TOB2, TOE1, TOGARAM1, TOM1, TOM1L1, TOM1L2, TOMM22, TOMM34, TOMM70, TOP3B, TOP6BL, TOPORS, TOR1A, TOR1AIP1, TOR1AIP2, TOR1B, TOR4A, TP53, TP53I3, TP53INP2, TP53TG5, TPGS1, TPH2,
TPI1, TPM1, TPM3, TPM4, TPRA1, TPRKB, TPST1, TPT1, TRA2A, TRADD, TRAF1, TRAF6, TRAF7, TRAK2, TRAM1, TRAM2, TRAPPC10, TRAPPC13, TRAPPC3, TRAPPC4, TRAPPC5, TRAPPC6B, TRAPPC8, TRAPPC9, TRAV5,
TRDMT1, TREX1, TRIAP1, TRIB1, TRIB3, TRIM16, TRIM23, TRIM24, TRIM25, TRIM26, TRIM27, TRIM28, TRIM32, TRIM35, TRIM37, TRIM41, TRIM44, TRIM46, TRIM50, TRIM56, TRIM67, TRIM69, TRIM74, TRIP10, TRIP12,
TRIP4, TRIR, TRMO, TRMT1, TRMT11, TRMT112, TRMT1L, TRMT2A, TRMT6, TRMT61A, TRMT61B, TRMU, TRNAU1AP, TRNP1, TRPC1, TRPC4AP, TRPT1, TRPV2, TRUB2, TSC22D1, TSC22D2, TSEN15, TSEN34, TSEN54, TSFM,
TSGA10, TSLIG1, TSLIG2, TSLIG3B, TSLIG3C, TSN, TSPAN1, TSPAN10, TSPAN14, TSPAN33, TSPAN9, TSR1, TSSC4, TSSK3, TSSK6, TSTD3P, TTC1, TTC13, TTC17, TTC21B, TTC23L, TTC24, TTC27, TTC28, TTC3,
TTC38, TTC39C, TTC4, TTC5, TTC6, TTI1, TTI2, TTL, TTLL1, TTLL11, TTLL12, TTLL4, TTLL5, TTPAL, TTR, TUBA1B, TUBB, TUBB2A, TUBB2B, TUBB3, TUBB4B, TUBG2, TUBGCP5, TUBGCP6, TUFM,
TULP2, TUT1, TUT4, TUT7, TVP23B, TVP23C, TWF2, TWNK, TXLNA, TXN, TXNDC12, TXNDC15, TXNDC17, TXNDC9, TXNIP, TXNL1, TXNL4A, TXNL4B, TXNRD1, TXNRD2, TYK2, TYMP, TYMS, TYRO3, TYSND1,
TYW1, TYW2, TYW3, TZMP1, U2SURP, UACA, UAP1, UBA1, UBA2, UBA5, UBA52, UBA6, UBAC2, UBALD1, UBAP2, UBAP2L, UBASH3B, UBB, UBC, UBD, UBE2D1, UBE2D3, UBE2F, UBE2F-SCLY, UBE2G1,
UBE2G2, UBE2H, UBE2J2, UBE2L3, UBE2L6, UBE2N, UBE2O, UBE2Q1, UBE2Q2, UBE2R2, UBE2V1, UBE2V2, UBE2Z, UBE3B, UBE3C, UBE3D, UBE4B, UBFD1, UBIAD1, UBL5, UBOX5, UBP1, UBR2, UBR3, UBR4,
UBR7, UBTD1, UBTF, UBXN2A, UBXN2B, UBXN4, UBXN6, UCHL5, UCKL1, UEVLD, UFSP2, UGCG, UGDH, UGGT1, UGP2, UGT2A3, UGT2B10, UGT2B4, UGT2B7, UHRF2, ULK4, UMPS, UNC13A, UNC45A, UNC80,
UPF3A, UPP2, UQCC1, UQCC3, UQCC6, UQCR10, UQCR11, UQCRFS1, UQCRH, UQCRQ, UROD, UROS, USE1, USF2, USH1G, USHBP1, USP10, USP14, USP15, USP19, USP2, USP21, USP3, USP30, USP31,
USP32, USP33, USP34, USP36, USP37, USP39, USP4, USP40, USP43, USP44, USP46, USP47, USP53, USP54, USP6NL, USP7, USP8, USP9X, USPL1, UTP11, UTP20, UTP25, UTRN, UTS2B, UXS1,
VAC14, VAMP1, VAMP4, VAMP8, VAPB, VARS1, VASN, VAT1, VAV2, VCL, VDAC1, VEGFA, VEZT, VGF, VGLL4, VHL, VIL1, VILL, VIPAS39, VIRMA, VMP1, VNN3P, VPS13B, VPS13D, VPS18,
VPS25, VPS26B, VPS26C, VPS28, VPS29, VPS33B, VPS35L, VPS36, VPS37A, VPS37D, VPS4A, VPS51, VPS53, VPS72, VPS8, VPS9D1, VRK2, VRK3, VRTN, VSIG10, VSNL1, VTA1, VTI1A, VTI1B, VTN,
VWA5B2, VWA7, VWA8, VWC2L, VWCE, VWDE, WAC, WAPL, WARS1, WAS, WASF1, WASHC2A, WASHC2C, WASHC5, WBP1, WDFY1, WDFY2, WDHD1, WDPCP, WDR11, WDR19, WDR20, WDR24, WDR25, WDR31,
WDR36, WDR4, WDR43, WDR47, WDR48, WDR55, WDR59, WDR7, WDR70, WDR74, WDR75, WDR82, WDR89, WDR93, WDSUB1, WEE1, WFDC3, WHR1, WIPI1, WIPI2, WNT2B, WRAP53, WRNIP1, WSB2, WTAP,
WWC2, WWOX, WWP2, XKR9, XPO6, XPOT, XPR1, XRCC6, XRN1, XRRA1, XTBD1, XXYLT1, XYLB, YAF2, YAP1, YARS1, YBEY, YES1, YIF1A, YIPF1, YIPF2, YIPF3, YJU2, YJU2B, YKT6,
YLPM1, YME1L1, YOD1, YPEL2, YPEL3, YPEL5, YTHDC1, YTHDC2, YTHDF1, YTHDF2, YWHAE, YWHAQ, ZAR1L, ZBBX, ZBED11, ZBED6, ZBED8, ZBTB1, ZBTB10, ZBTB18, ZBTB20, ZBTB21, ZBTB24, ZBTB25, ZBTB26,
ZBTB33, ZBTB34, ZBTB35, ZBTB37, ZBTB38, ZBTB4, ZBTB40, ZBTB41, ZBTB42, ZBTB45, ZBTB49, ZBTB5, ZBTB9, ZC3H10, ZC3H11A, ZC3H12A, ZC3H15, ZC3H6, ZC3H7A, ZC3HAV1, ZC3HC1, ZCCHC10, ZCCHC2, ZCCHC4, ZCCHC8,
ZCCHC9, ZCRB1, ZCWPW2, ZDHHC12, ZDHHC18, ZDHHC4, ZDHHC6, ZER1, ZFAND2B, ZFAND5, ZFAND6, ZFC3H1, ZFHX2, ZFP36L1, ZFP37, ZFP62, ZFP64, ZFP69B, ZFP91, ZFP91-CNTF, ZFPL1, ZFR2, ZFYVE1, ZFYVE16, ZFYVE26,
ZFYVE27, ZFYVE9, ZG16B, ZGPAT, ZGRF1, ZHX1, ZHX1-C8orf76, ZHX2, ZKSCAN2, ZKSCAN3, ZKSCAN8, ZMAT3, ZMIZ1, ZMPSTE24, ZMYND8, ZNF10, ZNF106, ZNF112, ZNF114, ZNF117, ZNF133, ZNF134, ZNF140, ZNF143, ZNF146,
ZNF148, ZNF16, ZNF165, ZNF169, ZNF18, ZNF185, ZNF19, ZNF2, ZNF20, ZNF200, ZNF202, ZNF205, ZNF207, ZNF212, ZNF217, ZNF22, ZNF221, ZNF227, ZNF23, ZNF230, ZNF232, ZNF234, ZNF236, ZNF248, ZNF256,
ZNF260, ZNF263, ZNF268, ZNF276, ZNF277, ZNF280A, ZNF280B, ZNF280D, ZNF281, ZNF282, ZNF286A, ZNF3, ZNF326, ZNF331, ZNF337, ZNF33A, ZNF34, ZNF343, ZNF350, ZNF354A, ZNF354B, ZNF367, ZNF37A, ZNF382, ZNF384,
ZNF385A, ZNF391, ZNF395, ZNF397, ZNF398, ZNF407, ZNF408, ZNF414, ZNF416, ZNF417, ZNF419, ZNF425, ZNF426, ZNF436, ZNF441, ZNF443, ZNF444, ZNF446, ZNF45, ZNF451, ZNF460, ZNF461, ZNF473, ZNF48, ZNF484,
ZNF487, ZNF490, ZNF497, ZNF500, ZNF501, ZNF507, ZNF514, ZNF517, ZNF524, ZNF527, ZNF528, ZNF529, ZNF544, ZNF546, ZNF549, ZNF551, ZNF552, ZNF554, ZNF557, ZNF561, ZNF564, ZNF565, ZNF566, ZNF57, ZNF572,
ZNF575, ZNF579, ZNF580, ZNF581, ZNF583, ZNF589, ZNF593, ZNF594, ZNF596, ZNF598, ZNF600, ZNF605, ZNF607, ZNF609, ZNF614, ZNF620, ZNF622, ZNF623, ZNF625, ZNF625-ZNF20, ZNF629, ZNF638, ZNF644, ZNF646, ZNF649,
ZNF653, ZNF658, ZNF664, ZNF668, ZNF672, ZNF688, ZNF69, ZNF692, ZNF696, ZNF697, ZNF7, ZNF70, ZNF706, ZNF709, ZNF721, ZNF740, ZNF747, ZNF76, ZNF77, ZNF770, ZNF773, ZNF775, ZNF778, ZNF780A, ZNF780B,
ZNF783, ZNF786, ZNF787, ZNF792, ZNF8, ZNF800, ZNF805, ZNF821, ZNF823, ZNF827, ZNF830, ZNF836, ZNF839, ZNF843, ZNF846, ZNF891, ZNF91, ZNG1F, ZNHIT1, ZNHIT3, ZNRF1, ZNRF2, ZNRF3, ZRANB2, ZSCAN12,
ZSCAN16, ZSCAN30, ZSCAN31, ZSCAN9, ZSWIM3, ZSWIM4, ZW10, ZWINT
